regulation of vasculature development (GO:1901342)
Mus musculus, miEAA, GO Annotations indirect mature

microRNAs (17):
- mmu-miR-7b-5p
- mmu-miR-136-5p
- mmu-miR-17-5p
- mmu-miR-340-5p
- mmu-miR-206-3p
- mmu-miR-301b-3p
- mmu-miR-106b-5p
- mmu-miR-324-3p
- mmu-miR-93-5p
- mmu-miR-3065-5p
- mmu-miR-5101
- mmu-miR-20a-5p
- mmu-miR-20b-5p
- mmu-miR-106a-5p
- mmu-miR-297a-5p
- mmu-miR-9-5p
- mmu-miR-15a-5p
